lateral plasma membrane
Arabidopsis thaliana, Gene Ontology annotations

The portion of the plasma membrane at the lateral side of the cell. In epithelial cells, lateral plasma membranes are on the sides of cells which lie at the interface of adjacent cells.

Identifier: GO:0016328
Parent terms: is a cellular anatomical structure; part of plasma membrane
Aspect: cellular component
Evidence codes: IDA direct assay; IEA electronic annotation

Genes annotated directly (6):
- AT2G38070 (LOW protein: UPF0503-like protein, putative (DUF740)): located in, IDA PMID:28877333
- AT5G58300 (Leucine-rich repeat protein kinase family protein): is active in, IDA PMID:35017541
- BOR1 (HCO3- transporter family): located in, IDA PMID:20194745
- COB (COBRA-like extracellular glycosyl-phosphatidyl inositol-anchored protein family): located in, IEA
- NIP5;1 (NOD26-like intrinsic protein 5;1): located in, IDA PMID:20194745
- PIN3 (Auxin efflux carrier family protein): located in, IDA PMID:11845211
